Organism: Mus musculus
Source: Alliance of Genome Resources curated wild-type expression
Aspect: anatomical structure

Genes expressed here (9):
- Cyp26a1 (cytochrome P450, family 26, subfamily a, polypeptide 1): (TS13, RNA in situ) PMID:11520679
- Ets1 (Ets proto-oncogene 1, transcription factor): (TS14, RNA in situ) PMID:19942620
- Fn1 (fibronectin 1): (TS13, immunohistochemistry) PMID:8306876
- Mest (mesoderm specific transcript): (TS13, RNA in situ) PMID:12242721
- Mtus1 (mitochondrial tumor suppressor 1): (TS13, RNA in situ) PMID:24288149
- Npr3 (natriuretic peptide receptor 3): (TS13, knock-in reporter) PMID:27056912
- Pecam1 (platelet/endothelial cell adhesion molecule 1): (TS14, immunohistochemistry) PMID:12879075; (TS14, immunohistochemistry) PMID:9204896
- Tgfb1 (transforming growth factor, beta 1): (TS13, RNA in situ) PMID:1373953
- Tll1 (tolloid-like): (TS13, RNA in situ) PMID:10331975

Structure: common atrial chamber endocardial tube
Identifier: EMAPA:16344
Parent terms: is a endocardial tube; part of common atrial chamber
